Transcription factor: HLF (HLF transcription factor, PAR bZIP family member)
Species: Homo sapiens
Database: TransmiR v3, literature

Activated microRNAs (1):
- hsa-mir-132: PMID 27522003
